Transcription factor: NFE2 (nuclear factor, erythroid 2)
Species: Homo sapiens
Database: ChEA3 tissue library, lymphatic
Content: genes co-expressed with the factor in samples of this tissue

Co-expressed genes (300):
NKX2-5 GP9 CRABP1 KAZALD1 TCF21 SLC25A37 EPHA8 HBA1 MADCAM1 APLNR HBA2 CPB1 ASTN1 TLX1 TMCC2 NKX2-3 ALAS2 FRZB HBM GYPB SERPINI2 AHSP EPB42 TRIM10 GATA1
GYPA HBBP1 P3H2 DPEP1 REG3G CTRB1 PNLIPRP2 SPTA1 INS CTRB2 CPA1 AC104389.1 CELA3A CPA2 SYCN CLPS CEL GCG AQP12B CHGA HBZ AQP12A GP2 HBG1 RBPJL
PTF1A HBE1 PRSS1 HBG2 PLA2G1B CCKAR HBQ1 HEMGN DLK1 GFRA2 RP6-149D17.1 KCNK16 CRYBA2 RASL11B SLC16A9 CTRC ADRA1D SFRP5 NKX6-1 ANK1 PNLIPRP1 RIPOR3 RHAG KLF1 GDPD2
WDR86 SPTB EDN3 SLC4A1 AMHR2 SST LILRB5 LAMC3 ARHGEF40 LRRC25 IGF2 LY6G6F MEST PHOSPHO1 BTBD17 NOX5 PLVAP BRINP2 FBLN5 CELA3B XPO7 NR5A1 FCGRT MAGEL2 PGM5P4
TRIM58 CSF1R PF4 C1QC PLPPR5 NATD1 CD5L PPY CSF3R SEMA6D LY6G6D ADRA1B GPBAR1 XK CHRM4 HMBS KRT35 SLC40A1 CEACAM4 GFRA3 ADRA2B PDGFRB BPGM PRSS35 PPBP
DEFA3 VWA5B2 CXCR1 HK3 PLXNB2 SMTNL2 CDK2AP2P3 SPINK1 SHISA7 CFP TBX2 ELANE RNF186 CXCR2P1 SLC11A1 PITPNM3 EMILIN1 NCOA4 LTBP4 TMEM196 OSBP2 AIF1L AFAP1L2 SLIT2 AZU1
AC008984.7 CFTR EFNB1 IL34 KEL TUBB1 GATA5 C1QA ADAMTS2 PRSS3P2 PDLIM2 AQP8 ATP1B2 CLIC5 MEIS1 EMID1 MIMS3P OPCML P2RY6 NGFR NPHS2 CDH4 FGF12 DEFA1B SERPINA5
TLE2 DADB-110M10.7 XXBAC-BPG32J3.19 NYNRIN ETS2 VCAM1 NKX3-2 IFIT1B OSCAR S100A12 P2RX6 NDST1 CRHBP FPR1 ATG16L2 DAMA-236L13.19 CTC-756D1.1 RGL1 DAAM2 SCGN HBB FHDC1 KAZN PADI4 MAFB
SIGLEC11 OLFML2A COL6A6 CCM2L LILRB2 AP2A2 P2RY13 CXCL6 ARAP1 FOLR3 ITGA2B PTK7 RP11-307E17.11 LRRC4B KCNJ5 SH3BP2 PDGFRA AC255361.1 IL1R2 CTSE PRR35 VSIR TNS3 OIT3 HCK
PADI2 FHOD1 STAB1 SCG5 RUNDC3A DCAF12 GAP43 CD163 NLRC4 RP13-52K8.1 C1QB DEFA4 RP11-807H22.6 CPNE4 SDC3 PTPRH MKRN1 PCDH12 EPOR LRFN2 SFTPC S100A8 GPR88 GDPD5 GYPE
PTGER4P3 PLEKHG5 KLF14 OR52K3P SIGLEC9 NAIP DNASE1L3 SOFU1 ARHGAP28 RP11-889L3.1 FIGN RTN1 STRADB FCGR3B ADGRL2 NCF2 PTGER4P2 PCDH17 MFSD2B RNF10 ITGA1 CNTN1 FCN1 JDP2 COL5A1
VSTM1 SEPTIN4 CAMK1G CD36 CDH11 STAB2 CD300A ATOSB C10orf105 PCDH18 CETP SUCNR1 TMTC1 UBE2O FAM110B CFC1B SIPA1L2 HMOX1 OLFM4 EXOC3L1 LDLRAP1 C2CD2 MPO SLC35D3 GPR27
